GO term: microtubule nucleation by interphase microtubule organizing center
Species: Drosophila melanogaster
Database: Gene Ontology annotations
Description: The 'de novo' formation of a microtubule by the interphase microtubule organizing center during interphase, the stage of cell cycle between successive rounds of chromosome segregation.
Identifier: GO:0051415
Synonyms: IMTOC-mediated microtubule nucleation during interphase; interphase microtubule nucleation by interphase microtubule organising centre; interphase microtubule nucleation by interphase microtubule organizing center; interphase microtubule organizing center-mediated microtubule nucleation during interphase; microtubule nucleation during interphase by IMTOC; microtubule nucleation during interphase by interphase microtubule organizing center
Parent terms: is a microtubule nucleation by microtubule organizing center
Aspect: biological process
Evidence codes: IBA biological aspect of ancestor

Genes annotated directly (1):
- Mzt1 (Mitotic spindle organizing protein 1): involved in, IBA
